GO term: rixosome complex
Species: Caenorhabditis elegans
Database: Gene Ontology annotations
Description: A conserved RNA endonuclease complex required for spreading and epigenetic inheritance of heterochromatin. The rixosome contains six unique subunits: three structural subunits (Crb3, Rix1, and Ipi1) which form the core of the complex, and three catalytic subunits (the endonuclease Las1, the polynucleotide kinase Grc3, and the AAA-type ATPase Mdn1), which are involved in the processing of ribosomal RNA precursors. All subunits are essential for viability and are conserved from yeast to mammals, including humans.
Identifier: GO:0120330
Parent terms: is a endoribonuclease complex
Aspect: cellular component
Evidence codes: IBA biological aspect of ancestor

Genes annotated directly (1):
- pro-1 (Pre-rRNA-processing protein pro-1): part of, IBA
